Microsomal glutathione S-transferases (MGST)
Homo sapiens, HGNC gene groups

Identifier: HGNC group 1469
Parent terms: subgroup of Glutathione S-transferases

Members (3):
- MGST1 (microsomal glutathione S-transferase 1)
- MGST2 (microsomal glutathione S-transferase 2)
- MGST3 (microsomal glutathione S-transferase 3)
